increased adiponectin level
Mus musculus (genes given as human orthologs), Harmonizome dataset MPO Gene-Phenotype Associations

greater level of a protein hormone that regulates glucose homeostasis and metabolism of lipids; it is normally produced by adipose tissue (Mammalian Phenotype Ontology, MP_0004892)

Link: http://www.informatics.jax.org/searches/Phat.cgi?id=MP:0004892
Set type: phenotype
Association: gene-phenotype associations from phenotyping studies of knockout mice
Measurement: association by various assays depending on phenotype

Genes (25):
- ADIPOQ (adiponectin, C1Q and collagen domain containing)
- ADIPOR2 (adiponectin receptor 2)
- AKT1 (AKT serine/threonine kinase 1)
- BBS12 (Bardet-Biedl syndrome 12)
- BRD2 (bromodomain containing 2)
- CCL13 (C-C motif chemokine ligand 13)
- CDH13 (cadherin 13)
- CIDEB (cell death inducing DFFA like effector b)
- CREBBP (CREB binding lysine acetyltransferase)
- DOK1 (docking protein 1)
- GHR (growth hormone receptor)
- IKBKE (inhibitor of nuclear factor kappa B kinase subunit epsilon)
- ITPRID2 (ITPR interacting domain containing 2)
- LMNA (lamin A/C)
- LRP6 (LDL receptor related protein 6)
- MARK3 (microtubule affinity regulating kinase 3)
- NCOR2 (nuclear receptor corepressor 2)
- PDE3B (phosphodiesterase 3B)
- PPARG (peroxisome proliferator activated receptor gamma)
- RLN3 (relaxin 3)
- SERTAD2 (SERTA domain containing 2)
- SIK3 (SIK family kinase 3)
- TLR4 (toll like receptor 4)
- TNKS (tankyrase)
- ZEB1 (zinc finger E-box binding homeobox 1)
